Organism: Homo sapiens
Source: miEAA, GO Annotations indirect mature

microRNAs (339):
hsa-let-7a-3p hsa-let-7a-5p hsa-let-7b-5p hsa-let-7c-5p hsa-let-7d-5p hsa-let-7e-5p hsa-let-7f-5p hsa-let-7g-5p hsa-let-7i-5p hsa-miR-1-3p hsa-miR-101-3p hsa-miR-106a-5p hsa-miR-106b-5p hsa-miR-1178-3p hsa-miR-1181 hsa-miR-1193 hsa-miR-1199-3p hsa-miR-122b-3p hsa-miR-1234-3p hsa-miR-124-3p hsa-miR-124-5p hsa-miR-1243 hsa-miR-1253 hsa-miR-1257 hsa-miR-125a-5p
hsa-miR-125b-5p hsa-miR-126-3p hsa-miR-1271-5p hsa-miR-1276 hsa-miR-128-3p hsa-miR-1288-5p hsa-miR-1293 hsa-miR-1299 hsa-miR-130b-3p hsa-miR-132-3p hsa-miR-133b hsa-miR-138-2-3p hsa-miR-138-5p hsa-miR-142-5p hsa-miR-145-3p hsa-miR-146a-5p hsa-miR-147a hsa-miR-148a-3p hsa-miR-152-3p hsa-miR-155-3p hsa-miR-155-5p hsa-miR-15a-5p hsa-miR-15b-5p hsa-miR-16-1-3p hsa-miR-16-5p
hsa-miR-17-5p hsa-miR-181a-5p hsa-miR-181b-5p hsa-miR-181c-5p hsa-miR-183-5p hsa-miR-18a-5p hsa-miR-18b-5p hsa-miR-1910-3p hsa-miR-1915-5p hsa-miR-192-5p hsa-miR-193a-3p hsa-miR-193b-3p hsa-miR-195-5p hsa-miR-196a-5p hsa-miR-199a-5p hsa-miR-199b-5p hsa-miR-19a-3p hsa-miR-19b-1-5p hsa-miR-200a-3p hsa-miR-200c-3p hsa-miR-202-3p hsa-miR-204-3p hsa-miR-204-5p hsa-miR-206 hsa-miR-20a-5p
hsa-miR-20b-5p hsa-miR-21-3p hsa-miR-21-5p hsa-miR-211-5p hsa-miR-214-5p hsa-miR-215-5p hsa-miR-216a-5p hsa-miR-216b-3p hsa-miR-217-5p hsa-miR-22-3p hsa-miR-221-3p hsa-miR-223-3p hsa-miR-223-5p hsa-miR-224-5p hsa-miR-2392 hsa-miR-23a-3p hsa-miR-23b-3p hsa-miR-24-3p hsa-miR-26b-5p hsa-miR-27a-3p hsa-miR-2861 hsa-miR-298 hsa-miR-29a-3p hsa-miR-29b-1-5p hsa-miR-29b-3p
hsa-miR-29c-3p hsa-miR-302a-3p hsa-miR-302c-3p hsa-miR-3126-5p hsa-miR-3135a hsa-miR-3147 hsa-miR-3148 hsa-miR-3153 hsa-miR-3157-5p hsa-miR-3170 hsa-miR-3179 hsa-miR-3189-5p hsa-miR-3191-5p hsa-miR-3199 hsa-miR-3202 hsa-miR-323a-3p hsa-miR-323a-5p hsa-miR-323b-3p hsa-miR-326 hsa-miR-330-5p hsa-miR-331-3p hsa-miR-335-5p hsa-miR-337-3p hsa-miR-338-3p hsa-miR-340-5p
hsa-miR-342-5p hsa-miR-34a-3p hsa-miR-34a-5p hsa-miR-34b-3p hsa-miR-34c-5p hsa-miR-3609 hsa-miR-3648 hsa-miR-365a-3p hsa-miR-365a-5p hsa-miR-365b-5p hsa-miR-3663-5p hsa-miR-369-3p hsa-miR-3714 hsa-miR-371b-3p hsa-miR-373-3p hsa-miR-374a-5p hsa-miR-374b-5p hsa-miR-375-3p hsa-miR-380-5p hsa-miR-383-5p hsa-miR-3907 hsa-miR-3919 hsa-miR-3922-5p hsa-miR-3940-5p hsa-miR-3941
hsa-miR-3973 hsa-miR-410-5p hsa-miR-424-5p hsa-miR-425-5p hsa-miR-4261 hsa-miR-4270 hsa-miR-4311 hsa-miR-432-3p hsa-miR-4425 hsa-miR-4438 hsa-miR-4441 hsa-miR-4458 hsa-miR-4464 hsa-miR-4474-5p hsa-miR-448 hsa-miR-4483 hsa-miR-449a hsa-miR-449b-5p hsa-miR-4500 hsa-miR-4516 hsa-miR-4524a-5p hsa-miR-4524b-5p hsa-miR-4533 hsa-miR-4537 hsa-miR-4633-3p
hsa-miR-4643 hsa-miR-4646-5p hsa-miR-4651 hsa-miR-466 hsa-miR-4664-5p hsa-miR-4666a-3p hsa-miR-4666a-5p hsa-miR-4672 hsa-miR-4684-5p hsa-miR-4685-5p hsa-miR-4691-3p hsa-miR-4691-5p hsa-miR-4694-3p hsa-miR-4708-5p hsa-miR-4709-3p hsa-miR-4715-5p hsa-miR-4716-3p hsa-miR-4720-3p hsa-miR-4731-5p hsa-miR-4735-3p hsa-miR-4746-3p hsa-miR-4747-5p hsa-miR-4748 hsa-miR-4756-3p hsa-miR-4758-3p
hsa-miR-4768-5p hsa-miR-4778-3p hsa-miR-4781-3p hsa-miR-4782-5p hsa-miR-4789-3p hsa-miR-4796-3p hsa-miR-4797-5p hsa-miR-4803 hsa-miR-4804-3p hsa-miR-490-3p hsa-miR-491-3p hsa-miR-494-3p hsa-miR-497-5p hsa-miR-5009-3p hsa-miR-500b-3p hsa-miR-5010-3p hsa-miR-503-5p hsa-miR-5087 hsa-miR-513a-5p hsa-miR-516b-5p hsa-miR-518c-5p hsa-miR-5196-5p hsa-miR-5197-3p hsa-miR-519a-3p hsa-miR-519d-3p
hsa-miR-520a-3p hsa-miR-520b-3p hsa-miR-520c-3p hsa-miR-526b-3p hsa-miR-541-5p hsa-miR-543 hsa-miR-544a hsa-miR-545-3p hsa-miR-548ah-5p hsa-miR-548an hsa-miR-548at-5p hsa-miR-548av-5p hsa-miR-548k hsa-miR-548n hsa-miR-556-5p hsa-miR-5572 hsa-miR-558 hsa-miR-5581-3p hsa-miR-5587-5p hsa-miR-5589-5p hsa-miR-5590-3p hsa-miR-563 hsa-miR-5681a hsa-miR-5692b hsa-miR-5692c
hsa-miR-5699-5p hsa-miR-5706 hsa-miR-574-5p hsa-miR-576-3p hsa-miR-593-3p hsa-miR-593-5p hsa-miR-603 hsa-miR-6077 hsa-miR-608 hsa-miR-618 hsa-miR-625-5p hsa-miR-646 hsa-miR-6500-3p hsa-miR-6500-5p hsa-miR-651-3p hsa-miR-6511a-5p hsa-miR-653-3p hsa-miR-655-5p hsa-miR-668-3p hsa-miR-6733-5p hsa-miR-6735-3p hsa-miR-6737-5p hsa-miR-6739-5p hsa-miR-6747-5p hsa-miR-6748-3p
hsa-miR-6754-5p hsa-miR-676-5p hsa-miR-6760-5p hsa-miR-6762-3p hsa-miR-6764-3p hsa-miR-6768-5p hsa-miR-6789-3p hsa-miR-6792-3p hsa-miR-6794-5p hsa-miR-6807-5p hsa-miR-6809-3p hsa-miR-6812-5p hsa-miR-6818-5p hsa-miR-6819-5p hsa-miR-6824-3p hsa-miR-6833-3p hsa-miR-6837-5p hsa-miR-6838-5p hsa-miR-6843-3p hsa-miR-6845-3p hsa-miR-6848-3p hsa-miR-6855-5p hsa-miR-6867-5p hsa-miR-6871-3p hsa-miR-6872-3p
hsa-miR-6873-5p hsa-miR-6874-5p hsa-miR-6875-3p hsa-miR-6875-5p hsa-miR-6878-5p hsa-miR-6884-3p hsa-miR-6885-3p hsa-miR-708-5p hsa-miR-7107-5p hsa-miR-7110-3p hsa-miR-7112-3p hsa-miR-7113-5p hsa-miR-7151-3p hsa-miR-7158-5p hsa-miR-758-5p hsa-miR-7706 hsa-miR-7845-5p hsa-miR-8052 hsa-miR-8054 hsa-miR-8066 hsa-miR-8068 hsa-miR-8069 hsa-miR-8080 hsa-miR-874-3p hsa-miR-875-3p
hsa-miR-876-3p hsa-miR-877-3p hsa-miR-877-5p hsa-miR-891b hsa-miR-892b hsa-miR-9-5p hsa-miR-922 hsa-miR-92a-3p hsa-miR-93-5p hsa-miR-944 hsa-miR-95-3p hsa-miR-9500 hsa-miR-96-5p hsa-miR-98-5p

microRNA set: response to leptin (GO:0044321)
